Organism: Bos taurus
Source: Gene Ontology annotations
Aspect: biological process
Evidence codes: IEA electronic annotation

Genes annotated directly (1):
- NEUROD1 (neuronal differentiation 1): involved in, IEA

GO term: regulation of intestinal epithelial structure maintenance
Any process that modulates the rate, frequency, or extent of intestinal epithelial structure maintenance, a tissue homeostatic process required for the maintenance of the structure of the intestinal epithelium.
Identifier: GO:0060730
Parent terms: is a regulation of digestive system process
Regulates: regulates intestinal epithelial structure maintenance
